beta-amylase activity
Arabidopsis thaliana, Gene Ontology annotations

Catalysis of the reaction: (1,4-alpha-D-glucosyl)(n+1) + H2O = (1,4-alpha-D-glucosyl)(n-1) + alpha-maltose. This reaction is the hydrolysis of 1,4-alpha-glucosidic linkages in polysaccharides so as to remove successive maltose units from the non-reducing ends of the chains.

Identifier: GO:0016161
Parent terms: is a amylase activity
Aspect: molecular function
Evidence codes: IBA biological aspect of ancestor; IDA direct assay; IEA electronic annotation

Genes annotated directly (6):
- BAM1: enables, IDA PMID:18390594; IDA PMID:25293962; IEA; IBA
- BAM2: enables, IDA PMID:18390594; IDA PMID:29066669; IEA; IBA
- BAM5 (beta-amylase 5): enables, IDA PMID:7716246; IEA; IBA
- BAM6 (beta-amylase 6): enables, IEA; IBA
- BMY3 (beta-amylase 3): enables, IEA; IBA
- CT-BMY (chloroplast beta-amylase): enables, IDA PMID:10652124; IDA PMID:25293962; IEA; IBA

Shown not to apply (3):
- BAM4 (beta-amylase 4): enables, IDA PMID:18390594
- BAM7 (beta-amylase 7): enables, IDA PMID:21487098
- BMY2 (beta-amylase 2): enables, IDA PMID:21487098
